# Wnt-Frizzled-LRP5/6 complex

Organism: Homo sapiens
Source: Gene Ontology annotations
Aspect: cellular component
Evidence codes: IDA direct assay; IEA electronic annotation; IPI physical interaction; TAS traceable author statement

A protein complex containing a secreted Wnt protein associated with its receptor, Frizzled (Fz), and co-receptor low density lipoprotein receptor-related protein 5 (LRP5) or LRP6.

Genes annotated directly (4):
- FZD8 (frizzled class receptor 8): part of, IEA
- WNT3A (Wnt family member 3A): part of, IDA PMID:20093360
- LRP6 (LDL receptor related protein 6): part of, IPI with UniProtKB:Q61091 PMID:11029007; IPI with UniProtKB:Q61091 PMID:11448771; IDA PMID:20093360; TAS PMID:22988876; 1 more
- LRP5 (LDL receptor related protein 5): part of, TAS PMID:20093360; TAS PMID:22988876; IEA

Identifier: GO:1990851
Synonyms: Wnt-FZD-LRP5/6 trimeric complex; Wnt.Fz.LRP ternary complex
Parent terms: is a plasma membrane protein complex
